Organism: Homo sapiens
Source: Human Protein Atlas

Genes (381):
- ABCC3: (immune cell enhanced, 5.1 nTPM)
- ABI3: (immune cell enhanced, 735.3 nTPM)
- ACP2: (immune cell enhanced, 69.9 nTPM)
- ACRBP: (group enriched, 15.8 nTPM)
- ADA: (group enriched, 163.0 nTPM)
- ADAM15: (group enriched, 26.5 nTPM)
- ADAP2: (group enriched, 34.4 nTPM)
- ADGRD1: (group enriched, 2.3 nTPM)
- ADGRE2: (group enriched, 46.9 nTPM)
- ADISSP: (group enriched, 249.3 nTPM)
- AFMID: (immune cell enhanced, 17.2 nTPM)
- AIF1: (group enriched, 6563.8 nTPM)
- AIFM3: (group enriched, 3.0 nTPM)
- AMPD2: (group enriched, 40.7 nTPM)
- ANKRD50: (immune cell enhanced, 1.1 nTPM)
- ANXA2 (annexin A2): (group enriched, 2404.9 nTPM)
- AP1S2: (group enriched, 324.4 nTPM)
- APOBEC3A: (immune cell enhanced, 1008.2 nTPM)
- ARHGEF10L: (group enriched, 18.0 nTPM)
- ARPIN: (group enriched, 2.9 nTPM)
- ARRDC4 (arrestin domain containing 4): (group enriched, 1.7 nTPM)
- ASGR1: (group enriched, 55.6 nTPM)
- ATP8B3: (immune cell enhanced, 3.0 nTPM)
- AVPR2: (group enriched, 3.5 nTPM)
- BATF2: (group enriched, 5.3 nTPM)
- BATF3: (group enriched, 65.9 nTPM)
- BCL2A1: (group enriched, 197.3 nTPM)
- BRCA1: (group enriched, 4.5 nTPM)
- C10orf105: (immune cell enhanced, 1.8 nTPM)
- C19orf38: (group enriched, 312.8 nTPM)
- C1orf53: (immune cell enhanced, 9.0 nTPM)
- C1QA: (group enriched, 227.9 nTPM)
- C1QB: (group enriched, 142.5 nTPM)
- C1QC: (immune cell enriched, 56.5 nTPM)
- C2: (immune cell enhanced, 20.7 nTPM)
- C3AR1: (group enriched, 274.2 nTPM)
- C9orf72: (group enriched, 44.8 nTPM)
- CALHM6: (immune cell enhanced, 725.9 nTPM)
- CALML4: (group enriched, 56.6 nTPM)
- CAMKK2 (calcium/calmodulin dependent protein kinase kinase 2): (group enriched, 42.3 nTPM)
- CAPG (capping actin protein, gelsolin like): (group enriched, 431.9 nTPM)
- CAPNS2: (group enriched, 1.0 nTPM)
- CARD9: (immune cell enhanced, 56.3 nTPM)
- CASP5: (group enriched, 18.1 nTPM)
- CCDC24: (group enriched, 2.2 nTPM)
- CCDC88A: (group enriched, 7.0 nTPM)
- CD1A: (group enriched, 4.2 nTPM)
- CD1D: (group enriched, 63.8 nTPM)
- CD209: (group enriched, 1.4 nTPM)
- CD300C: (immune cell enhanced, 228.5 nTPM)
- CD300E (CD300e molecule): (group enriched, 135.0 nTPM)
- CD300H: (group enriched, 655.3 nTPM)
- CD33: (group enriched, 122.1 nTPM)
- CD36: (group enriched, 271.3 nTPM)
- CD4: (group enriched, 241.4 nTPM)
- CD68 (CD68 molecule): (immune cell enhanced, 3664.2 nTPM)
- CD74: (group enriched, 16174.8 nTPM)
- CD86: (group enriched, 79.2 nTPM)
- CD93: (group enriched, 16.8 nTPM)
- CDC42EP1 (CDC42 effector protein 1): (group enriched, 1.9 nTPM)
- CDC42EP2: (group enriched, 120.0 nTPM)
- CDH23: (immune cell enhanced, 26.8 nTPM)
- CDK2AP1: (group enriched, 153.2 nTPM)
- CDKN1C: (group enriched, 118.2 nTPM)
- CDKN2B: (group enriched, 3.3 nTPM)
- CDYL2: (group enriched, 1.0 nTPM)
- CEBPA: (group enriched, 12.3 nTPM)
- CFAP184 (cilia and flagella associated protein 184): (immune cell enhanced, 1.2 nTPM)
- CFP (complement factor properdin): (group enriched, 1275.0 nTPM)
- CHST2: (group enriched, 4.3 nTPM)
- CIITA: (group enriched, 20.5 nTPM)
- CIMAP1B: (group enriched, 82.0 nTPM)
- CLEC4A: (group enriched, 198.7 nTPM)
- CLEC4F: (group enriched, 6.0 nTPM)
- CLIC2: (group enriched, 18.6 nTPM)
- CMKLR1: (immune cell enhanced, 14.6 nTPM)
- COLGALT1: (group enriched, 26.6 nTPM)
- COTL1: (group enriched, 4071.9 nTPM)
- COXFA4L3: (immune cell enhanced, 1.6 nTPM)
- CPED1: (group enriched, 11.4 nTPM)
- CPM: (group enriched, 14.5 nTPM)
- CPNE9 (copine family member 9): (immune cell enhanced, 1.0 nTPM)
- CPVL: (immune cell enhanced, 955.1 nTPM)
- CREG1: (group enriched, 75.6 nTPM)
- CRYBB1: (group enriched, 10.3 nTPM)
- CSF1R: (immune cell enhanced, 444.5 nTPM)
- CST3 (cystatin C): (group enriched, 6434.2 nTPM)
- CSTA: (group enriched, 269.6 nTPM)
- CTNND1: (group enriched, 9.4 nTPM)
- CTSB: (group enriched, 467.6 nTPM)
- CTSH: (group enriched, 138.1 nTPM)
- CTSL: (group enriched, 128.2 nTPM)
- CXCL10: (group enriched, 52.5 nTPM)
- CXCL16: (group enriched, 107.3 nTPM)
- CXCL2: (group enriched, 1.1 nTPM)
- CYBRD1: (group enriched, 17.8 nTPM)
- CYFIP1: (group enriched, 25.0 nTPM)
- CYP4F22: (group enriched, 6.1 nTPM)
- DAPK1: (group enriched, 14.0 nTPM)
- DDO: (immune cell enhanced, 3.3 nTPM)
- DGKG (diacylglycerol kinase gamma): (group enriched, 1.2 nTPM)
- DMXL2: (group enriched, 2.2 nTPM)
- DPCD: (group enriched, 22.3 nTPM)
- DPYSL2: (group enriched, 74.5 nTPM)
- EBI3: (group enriched, 4.9 nTPM)
- EDA: (immune cell enhanced, 1.2 nTPM)
- EGFL7: (group enriched, 6.2 nTPM)
- EGR2: (group enriched, 2.3 nTPM)
- ELOVL3: (group enriched, 2.4 nTPM)
- ENG: (group enriched, 28.2 nTPM)
- ENSG00000289692: (group enriched, 10.7 nTPM)
- EPB41L3: (immune cell enhanced, 7.7 nTPM)
- EPHX3: (immune cell enhanced, 1.9 nTPM)
- FAM110A: (group enriched, 160.5 nTPM)
- FAM110B: (group enriched, 3.7 nTPM)
- FAM114A1: (group enriched, 3.6 nTPM)
- FCGR1A: (group enriched, 57.3 nTPM)
- FCGR3A: (group enriched, 1806.3 nTPM)
- FCN1: (immune cell enhanced, 1189.2 nTPM)
- FCN2: (immune cell enhanced, 4.6 nTPM)
- FGD2: (group enriched, 65.6 nTPM)
- FGD4: (group enriched, 5.8 nTPM)
- FGD6: (immune cell enhanced, 2.5 nTPM)
- FGFRL1: (immune cell enhanced, 1.1 nTPM)
- FGL2: (group enriched, 380.2 nTPM)
- FLVCR2: (group enriched, 14.6 nTPM)
- FNIP2: (group enriched, 3.3 nTPM)
- FOLR2: (immune cell enhanced, 50.8 nTPM)
- FPR3 (formyl peptide receptor 3): (group enriched, 6.7 nTPM)
- FRMD3: (group enriched, 3.4 nTPM)
- FZD1: (immune cell enhanced, 2.0 nTPM)
- GAA: (group enriched, 50.3 nTPM)
- GAS2L3: (immune cell enhanced, 1.3 nTPM)
- GASK1B: (group enriched, 28.9 nTPM)
- GFRA2: (immune cell enhanced, 9.3 nTPM)
- GGTA1 (glycoprotein alpha-galactosyltransferase 1 (inactive)): (group enriched, 17.9 nTPM)
- GOLM1: (group enriched, 2.6 nTPM)
- GPBAR1: (group enriched, 712.6 nTPM)
- GPD2: (group enriched, 1.6 nTPM)
- GPER1: (group enriched, 2.7 nTPM)
- GPNMB: (group enriched, 3.9 nTPM)
- GPR20: (group enriched, 2.6 nTPM)
- GPR35 (G protein-coupled receptor 35): (group enriched, 44.7 nTPM)
- GRK3: (group enriched, 3.8 nTPM)
- GRN (granulin precursor): (group enriched, 1123.1 nTPM)
- GUCY1B1 (guanylate cyclase 1 soluble subunit beta 1): (group enriched, 7.2 nTPM)
- HAVCR2 (hepatitis A virus cellular receptor 2): (group enriched, 62.7 nTPM)
- HBEGF: (group enriched, 2.2 nTPM)
- HCK: (group enriched, 1057.2 nTPM)
- HHEX: (group enriched, 45.7 nTPM)
- HLA-DMA: (group enriched, 3.8 nTPM)
- HLA-DPA1: (group enriched, 1069.2 nTPM)
- HLA-DQB1: (group enriched, 141.0 nTPM)
- HLA-DRA: (group enriched, 408.5 nTPM)
- HMOX1: (group enriched, 239.0 nTPM)
- HNMT: (group enriched, 89.9 nTPM)
- HOXA1: (group enriched, 4.5 nTPM)
- IFI27: (immune cell enhanced, 8.2 nTPM)
- IFI30: (group enriched, 14264.3 nTPM)
- IL10: (immune cell enhanced, 1.3 nTPM)
- IL27: (immune cell enhanced, 3.8 nTPM)
- IMPDH1 (inosine monophosphate dehydrogenase 1): (group enriched, 104.6 nTPM)
- INSIG1: (group enriched, 273.2 nTPM)
- IRAK3: (group enriched, 24.2 nTPM)
- ITLN1: (group enriched, 9.2 nTPM)
- JUP: (group enriched, 22.6 nTPM)
- KCNE3: (group enriched, 41.8 nTPM)
- KCNMA1: (immune cell enhanced, 2.5 nTPM)
- KCTD15: (group enriched, 3.3 nTPM)
- KIAA0930: (group enriched, 13.9 nTPM)
- KLF1: (immune cell enhanced, 1.9 nTPM)
- KLF4: (immune cell enhanced, 1.0 nTPM)
- KMO: (group enriched, 32.3 nTPM)
- KYNU: (group enriched, 142.9 nTPM)
- LACC1: (group enriched, 5.2 nTPM)
- LGALS2: (group enriched, 555.0 nTPM)
- LGALS3 (galectin 3): (group enriched, 545.4 nTPM)
- LILRA1: (immune cell enhanced, 126.7 nTPM)
- LILRA5: (group enriched, 252.9 nTPM)
- LILRA6: (group enriched, 3.9 nTPM)
- LILRB1: (group enriched, 52.6 nTPM)
- LILRB2: (group enriched, 131.4 nTPM)
- LIPA: (group enriched, 355.8 nTPM)
- LIPN: (group enriched, 7.5 nTPM)
- LKAAEAR1: (group enriched, 8.2 nTPM)
- LOXL3: (immune cell enhanced, 11.7 nTPM)
- LRMDA: (group enriched, 28.9 nTPM)
- LRP1: (group enriched, 2.2 nTPM)
- LRRC25: (group enriched, 512.1 nTPM)
- LTBR (lymphotoxin beta receptor): (group enriched, 66.4 nTPM)
- LYNX1: (group enriched, 6.6 nTPM)
- MAFB: (group enriched, 88.3 nTPM)
- MAN2B1: (group enriched, 178.7 nTPM)
- MARCHF1: (group enriched, 41.0 nTPM)
- MARCKS: (immune cell enhanced, 12.8 nTPM)
- MARCO: (group enriched, 56.6 nTPM)
- MARVELD1 (MARVEL domain containing 1): (immune cell enhanced, 2.7 nTPM)
- MCOLN1: (group enriched, 95.7 nTPM)
- MCTP1: (group enriched, 41.4 nTPM)
- MEF2C: (group enriched, 82.7 nTPM)
- MERTK (MER proto-oncogene, tyrosine kinase): (group enriched, 8.7 nTPM)
- MFAP4: (group enriched, 1.8 nTPM)
- MFSD2A: (group enriched, 6.6 nTPM)
- MGLL: (immune cell enhanced, 84.6 nTPM)
- MITF: (group enriched, 3.6 nTPM)
- MPEG1: (group enriched, 209.0 nTPM)
- MPZL2: (group enriched, 9.2 nTPM)
- MS4A14: (immune cell enhanced, 5.5 nTPM)
- MS4A4A: (group enriched, 61.2 nTPM)
- MS4A6A: (group enriched, 459.3 nTPM)
- MS4A7 (membrane spanning 4-domains A7): (group enriched, 749.2 nTPM)
- MSR1: (immune cell enhanced, 16.8 nTPM)
- MTMR11: (immune cell enhanced, 1.3 nTPM)
- MYCL: (group enriched, 8.2 nTPM)
- MYO7A: (immune cell enhanced, 1.7 nTPM)
- MYOF: (immune cell enhanced, 20.4 nTPM)
- NAAA: (immune cell enhanced, 671.9 nTPM)
- NAGA: (group enriched, 249.1 nTPM)
- NDST1: (group enriched, 1.7 nTPM)
- NEURL1: (group enriched, 44.8 nTPM)
- NHERF2: (group enriched, 1.6 nTPM)
- NHSL1: (immune cell enhanced, 1.6 nTPM)
- NID1: (group enriched, 11.2 nTPM)
- NLN: (group enriched, 3.3 nTPM)
- NLRC4 (NLR family CARD domain containing 4): (group enriched, 57.2 nTPM)
- NOD2: (group enriched, 12.2 nTPM)
- NOTCH2NLA: (group enriched, 40.9 nTPM)
- NPC2: (group enriched, 1776.9 nTPM)
- NPEPL1 (aminopeptidase like 1): (group enriched, 13.0 nTPM)
- NR1H3: (immune cell enhanced, 13.3 nTPM)
- NR4A1: (group enriched, 36.7 nTPM)
- NSMF: (group enriched, 13.8 nTPM)
- NUDT16: (group enriched, 54.6 nTPM)
- OAF (out at first homolog): (group enriched, 1.6 nTPM)
- OCRL: (group enriched, 1.1 nTPM)
- OLFM1: (immune cell enhanced, 2.8 nTPM)
- OLFML2B: (group enriched, 6.7 nTPM)
- OPRL1: (group enriched, 5.5 nTPM)
- OSBPL5: (group enriched, 4.7 nTPM)
- OSCAR: (group enriched, 28.1 nTPM)
- P2RX7: (group enriched, 4.5 nTPM)
- P2RY12: (immune cell enhanced, 8.3 nTPM)
- PAK1 (p21 (RAC1) activated kinase 1): (group enriched, 177.8 nTPM)
- PAPSS2: (group enriched, 4.0 nTPM)
- PDK4: (group enriched, 63.5 nTPM)
- PEA15: (immune cell enhanced, 78.1 nTPM)
- PFKFB4: (group enriched, 13.8 nTPM)
- PGA4: (group enriched, 10.8 nTPM)
- PGA5: (group enriched, 4.3 nTPM)
- PHF19: (group enriched, 58.2 nTPM)
- PID1: (group enriched, 79.5 nTPM)
- PIK3AP1: (group enriched, 44.6 nTPM)
- PLA2G4A: (group enriched, 8.4 nTPM)
- PLA2G4C: (immune cell enhanced, 5.8 nTPM)
- PLAGL2: (group enriched, 18.3 nTPM)
- PLB1: (group enriched, 4.4 nTPM)
- PLBD1: (group enriched, 204.4 nTPM)
- PLXDC2: (group enriched, 33.4 nTPM)
- PLXNB2 (plexin B2): (group enriched, 16.4 nTPM)
- PPT1: (group enriched, 1006.3 nTPM)
- PRAM1 (PML-RARA regulated adaptor molecule 1): (group enriched, 101.3 nTPM)
- PSAP (prosaposin): (immune cell enhanced, 11625.4 nTPM)
- PTGIR (prostaglandin I2 receptor): (group enriched, 65.3 nTPM)
- PVR: (group enriched, 4.4 nTPM)
- PYCARD: (group enriched, 1140.1 nTPM)
- QPRT: (group enriched, 5.3 nTPM)
- QRFP: (immune cell enhanced, 1.0 nTPM)
- RAB34: (group enriched, 47.3 nTPM)
- RAB39A: (immune cell enhanced, 2.2 nTPM)
- RASA4B: (group enriched, 1.6 nTPM)
- RASGEF1B: (group enriched, 11.9 nTPM)
- RASSF4: (group enriched, 64.0 nTPM)
- RETN: (group enriched, 92.0 nTPM)
- RGL1 (ral guanine nucleotide dissociation stimulator like 1): (immune cell enhanced, 2.1 nTPM)
- RHOB: (group enriched, 11.4 nTPM)
- RHOQ: (group enriched, 2.7 nTPM)
- RILP: (group enriched, 1.2 nTPM)
- RIN3: (group enriched, 40.4 nTPM)
- RIPOR1: (group enriched, 15.6 nTPM)
- RNF130: (group enriched, 355.0 nTPM)
- ROGDI (rogdi atypical leucine zipper): (group enriched, 62.8 nTPM)
- RPH3A: (group enriched, 3.0 nTPM)
- RRAS: (group enriched, 20.9 nTPM)
- RTN1: (group enriched, 2.4 nTPM)
- S100A3: (group enriched, 3.1 nTPM)
- S100Z: (group enriched, 34.0 nTPM)
- SAMD4A: (immune cell enhanced, 1.2 nTPM)
- SASH1: (group enriched, 2.4 nTPM)
- SAT1: (group enriched, 1845.7 nTPM)
- SCARB2: (group enriched, 26.0 nTPM)
- SCIMP: (group enriched, 239.0 nTPM)
- SDSL: (group enriched, 10.0 nTPM)
- SEMA4A: (group enriched, 132.8 nTPM)
- SERPINA1: (group enriched, 3414.0 nTPM)
- SERPINA2: (immune cell enhanced, 1.8 nTPM)
- SEZ6L: (group enriched, 5.9 nTPM)
- SFTPD: (group enriched, 10.0 nTPM)
- SGCA: (group enriched, 1.0 nTPM)
- SGMS2: (group enriched, 1.5 nTPM)
- SH3RF1: (group enriched, 4.2 nTPM)
- SHISA4: (group enriched, 8.1 nTPM)
- SHTN1 (shootin 1): (group enriched, 12.9 nTPM)
- SIDT2: (group enriched, 83.6 nTPM)
- SIGLEC10: (group enriched, 252.2 nTPM)
- SIGLEC14: (group enriched, 71.1 nTPM)
- SIGLEC9: (group enriched, 182.7 nTPM)
- SIRPB2: (group enriched, 30.4 nTPM)
- SLC11A1: (group enriched, 4.5 nTPM)
- SLC15A3: (group enriched, 12.8 nTPM)
- SLC1A3: (group enriched, 1.2 nTPM)
- SLC24A4: (group enriched, 14.7 nTPM)
- SLC31A1: (group enriched, 26.8 nTPM)
- SLC31A2: (group enriched, 331.5 nTPM)
- SLC37A2 (solute carrier family 37 member 2): (group enriched, 14.1 nTPM)
- SLC43A3: (group enriched, 127.2 nTPM)
- SLC46A2: (immune cell enhanced, 12.1 nTPM)
- SLC5A10: (group enriched, 1.8 nTPM)
- SLC6A12 (solute carrier family 6 member 12): (group enriched, 4.8 nTPM)
- SLC7A7: (immune cell enhanced, 393.7 nTPM)
- SNX21: (group enriched, 2.6 nTPM)
- SNX27: (group enriched, 30.8 nTPM)
- SORT1 (sortilin 1): (immune cell enhanced, 9.2 nTPM)
- SOX15: (immune cell enhanced, 6.7 nTPM)
- SPIC (Spi-C transcription factor): (immune cell enhanced, 1.1 nTPM)
- SPR: (group enriched, 2.4 nTPM)
- SRC: (immune cell enhanced, 1.9 nTPM)
- STAB1: (group enriched, 5.7 nTPM)
- STAC3: (immune cell enhanced, 5.8 nTPM)
- STARD8: (group enriched, 3.2 nTPM)
- STEAP3: (group enriched, 2.7 nTPM)
- STX11 (syntaxin 11): (group enriched, 181.5 nTPM)
- STX7: (group enriched, 58.1 nTPM)
- SULF2: (group enriched, 15.7 nTPM)
- SULT1A1: (group enriched, 201.2 nTPM)
- SULT1A2: (group enriched, 8.7 nTPM)
- SULT1A3: (group enriched, 55.7 nTPM)
- SULT1A4: (immune cell enhanced, 24.5 nTPM)
- SYK: (group enriched, 64.0 nTPM)
- SYT17: (group enriched, 6.2 nTPM)
- TACR2: (immune cell enhanced, 1.3 nTPM)
- TAGLN: (group enriched, 42.0 nTPM)
- TBC1D16: (immune cell enhanced, 1.9 nTPM)
- TBC1D8 (TBC1 domain family member 8): (immune cell enhanced, 30.1 nTPM)
- TBXAS1: (group enriched, 436.4 nTPM)
- TCF7L2: (group enriched, 24.2 nTPM)
- TCN2: (group enriched, 66.4 nTPM)
- TFEB: (group enriched, 16.4 nTPM)
- TFEC: (group enriched, 2.8 nTPM)
- TGFBI: (group enriched, 149.2 nTPM)
- THEMIS2: (group enriched, 442.1 nTPM)
- TKT: (group enriched, 198.7 nTPM)
- TLR2: (group enriched, 179.4 nTPM)
- TLR5: (group enriched, 28.1 nTPM)
- TLR8: (group enriched, 14.9 nTPM)
- TMEM176A: (immune cell enhanced, 98.5 nTPM)
- TMEM176B: (immune cell enhanced, 586.7 nTPM)
- TMPPE: (immune cell enhanced, 2.4 nTPM)
- TMT1A: (group enriched, 37.4 nTPM)
- TMT1B (thiol methyltransferase 1B): (group enriched, 4.5 nTPM)
- TNFRSF8: (group enriched, 59.4 nTPM)
- TNFSF10: (group enriched, 203.5 nTPM)
- TNS1: (group enriched, 7.0 nTPM)
- TNS3: (group enriched, 2.8 nTPM)
- TSPAN4 (tetraspanin 4): (group enriched, 143.7 nTPM)
- TTYH2: (group enriched, 22.3 nTPM)
- TTYH3: (immune cell enhanced, 9.9 nTPM)
- TYMP: (group enriched, 98.9 nTPM)
- UACA: (immune cell enhanced, 1.7 nTPM)
- UBE2E2: (group enriched, 50.5 nTPM)
- UBXN11: (group enriched, 83.1 nTPM)
- UGGT2: (group enriched, 6.2 nTPM)
- ULK2: (group enriched, 4.0 nTPM)
- VDR: (group enriched, 6.5 nTPM)
- VPS37C: (group enriched, 2.6 nTPM)
- VSIG4: (group enriched, 11.1 nTPM)
- WARS1: (immune cell enhanced, 1347.2 nTPM)
- XPNPEP2: (group enriched, 1.4 nTPM)
- ZDHHC1: (immune cell enhanced, 1.4 nTPM)
- ZG16B: (group enriched, 8.1 nTPM)
- ZNF385A (zinc finger protein 385A): (group enriched, 32.9 nTPM)
- ZNF703: (group enriched, 3.3 nTPM)

Gene class: Elevated expression in intermediate monocyte (blood cell)
